Gene set: mRNA processing (GO:0006397)
Species: Caenorhabditis elegans
Database: WormEnrichr library GO Biological Process GeneRIF Predicted zscore
Set type: genes predicted for the term from their co-expression with genes already linked to it

Genes (200):
F01G4.4, dhhc-8, npp-12, H05L14.2, K12D12.5, pis-1, psme-4, C09D4.4, wrn-1, clk-2, npp-10, gla-3, nefr-1, pad-1, msh-6, slmp-1, arid-1, met-2, F23H11.2, npp-9, lin-41, mrp-7, D1044.6, rtel-1, F26F2.7,
C32D5.10, gap-3, Y54G11A.1, duo-1, Y79H2A.3, ptc-1, Y59A8B.21, pid-5, dgk-4, C16A11.3, smgl-2, Y53F4B.9, xpc-1, imb-3, rin-1, bath-40, mut-7, par-3, rde-12, let-765, hum-2, ubxn-3, sec-16A.1, C14B1.7, depd-5,
pqn-87, Y35H6.3, B0511.12, vbh-1, let-711, npp-14, zyg-9, nos-3, ztf-20, vab-1, dhc-1, nte-1, tftc-1, cip-2A, attf-3, rod-1, znfx-1, npp-3, zfr-1, apc-17, F55F10.1, athp-1, snf-6, T24B8.7, cul-3,
Y82E9BR.2, hsp-90, Y48G1C.8, larp-1, mrck-1, ZK688.5, mask-1, rbc-2, eel-1, let-716, R119.1, Y56A3A.16, set-9, top-3B, smc-6, pqn-20, lin-36, pqn-59, Y41D4B.4, ani-1, ama-1, R06F6.8, dna-2, smc-4, ssl-1,
tat-3, sep-1, bath-19, F45F2.10, inpp-4B, hrde-1, xpd-1, dog-1, mdt-17, par-4, Y57A10A.31, gex-3, dcaf-1, trr-1, gls-1, K11H3.4, scpr-1, picd-1, atm-1, ecps-1, ced-3, T23H2.3, vps-15, ints-1, T11G6.5,
wnk-1, C50F2.2, M116.5, spr-5, gld-4, npp-21, C10G11.6, egl-45, rrf-3, ints-2, gsox-1, btf-1, T19B4.5, him-1, lat-1, pod-1, hcp-1, usp-48, hecd-1, nmy-2, rsa-2, tsct-2, taf-6.2, uba-2, pole-1,
adpr-1, F54E12.2, smc-3, M03C11.3, taf-2, rga-4, scc-3, spd-1, cand-1, phkb-1, zyg-8, chc-1, phka-1, cmtr-1, lst-6, lin-13, set-16, pifk-1A, atl-1, K05C4.4, M04F3.5, fnip-2, tbcd-1, npp-7, Y50D7A.8,
cnk-1, Y75B8A.13, dock-11, npp-6, znf-236, mel-28, scc-2, polq-1, ppm-1.D, lrg-1, ttc-7, efa-6, rmh-1, parp-1, hrpu-1, rbm-26, Y71G12B.13, nhl-2, F41H10.3, bltp-2, mtm-10, snrp-200, klp-19, F54B3.1, cls-2
